# protein binding involved in heterotypic cell-cell adhesion

Organism: Mus musculus
Source: Gene Ontology annotations
Aspect: molecular function
Evidence codes: IBA biological aspect of ancestor; IEA electronic annotation; IGI genetic interaction; IMP mutant phenotype; ISO sequence orthology

Binding to a protein or protein complex contributing to the adhesion of two different types of cells.

Genes annotated directly (4):
- Gldn (gliomedin): enables, IGI with Nrcam (occurs in sciatic nerve) PMID:20188654; IGI with Nfasc (occurs in sciatic nerve) PMID:20188654
- Izumo1 (izumo sperm-egg fusion 1): enables, IMP PMID:27309808; IBA
- Nfasc (neurofascin): enables, IGI with Gldn (occurs in sciatic nerve) PMID:20188654; IEA
- Nrcam (neuronal cell adhesion molecule): enables, IGI with Gldn (occurs in sciatic nerve) PMID:20188654; IEA

Genes annotated directly: enables, ISO (4):
- Cd200 (CD200 molecule)
- Cd200r1 (CD200 receptor 1)
- Cd47 (CD47 antigen (Rh-related antigen, integrin-associated signal transducer))
- Sirpa (signal-regulatory protein alpha)

Further genes annotated to more specific terms (1):
Cxadr

Identifier: GO:0086080
Parent terms: is a cell-cell adhesion mediator activity
Child terms with annotated genes: cell adhesive protein binding involved in AV node cell-bundle of His cell communication (1)
